Organism: Macaca mulatta
Source: Gene Ontology annotations
Aspect: biological process
Evidence codes: IEA electronic annotation

Genes annotated directly (2):
- FGF10 (fibroblast growth factor 10): involved in, IEA
- IGSF3 (immunoglobulin superfamily member 3): involved in, IEA

GO term: lacrimal gland development
The process whose specific outcome is the progression of the lacrimal gland over time, from its formation to the mature structure. The lacrimal gland produces secretions that lubricate and protect the cornea of the eye.
Identifier: GO:0032808
Parent terms: is a gland development; part of exocrine system development
